MLXIP (MLX interacting protein)
Homo sapiens, ChEA3 tissue library, retina

Content: genes co-expressed with the factor in samples of this tissue

Co-expressed genes (300):
TEP1, LRRFIP1, FMNL3, EDEM1, IGF2R, TRIM14, SLC25A43, MYO1C, ARHGEF10, CGB7, ELK3, ATP8B2, DLC1, PPFIBP1, ASAP1, SLC25A37, EPHA2, VASP, PABPC1, SATB2, SLC23A3, ANKRD11, TMEM63A, IQGAP1, ETS1,
RAI14, ELF4, TICAM1, STX11, SSH1, ITPR3, PFN1, RBMS2, PLCB3, MYH9, LAMP1, PALM2AKAP2, PPP1R13L, ARPC2, UGCG, ITGA3, RP11-33O4.2, FLNA, PARP14, MYADM, ZC3HAV1, CLCF1, ANKLE2, RAPH1, TGOLN2,
CAPN2, SP6, TUFT1, CHMP4C, SERPINB8, SWAP70, LGALS2, MAP7D3, ACTN1, VDR, DPP9, ACO1, RRAS, MICAL2, BATF3, DIAPH1, PXN, ZNF703, RUNX1, ULBP3, HDAC7, CMTM1, FLII, PTPRJ, AHNAK,
LUZP1, ARHGEF28, NTAN1, NAP1L4P1, NECAP2, CTTN, TBXA2R, TLN1, STEAP3, C3orf52, DTX3L, MPZL1, AC093616.4, PIK3CD, SYNJ2, LIF, PNPO, SP140L, AC108463.2, MSANTD3, ZDHHC7, SLC16A13, FHL3, ATL3, UBASH3B,
APOBEC3F, DAW1, BCL10, ESYT1, COTL1, CCDC9B, ARF6, FOXD2, CDC42SE1, SMURF2, TRERF1, VPS4B, RAET1K, STK10, ETV6, MT2A, DLG5, LRRC8E, FOSL2, GCSAM, PPP1R18, ULBP2, NFIC, SLC9A5, MAVS,
ARHGAP31, MEAK7, SMAGP, RAB22A, ARHGAP29, PIEZO1, PTPN14, PRXL2C, TGM2, SPATS2, DOCK5, FKBP1A, ANO6, LOXL2, SHC1, SH2B3, BAX, GNA12, ACTB, IL4R, SNX9, ARHGAP27, TTPAL, BCL9L, DCBLD2,
C10orf55, SAMD4A, ISM1, TMEM44, NDE1, SIPA1L3, DGKZ, CPNE2, TRIM7, GLIS3, RRAS2, FXYD5, RPL18AP7, FNDC3B, TNFRSF10B, LASP1, EPG5, CLIP1, CAP1, PLBD2, MTMR11, SNX7, KHSRP, NKX3-1, RGL3,
NIBAN2, TNNT1, DSG2, VANGL1, GLTP, BMAL2, KLF6, LARP4B, EPN1, PAWR, APOBEC3B, RIN3, ZC3H4, MGLL, ZYX, CORO1C, FAM120A, NDST1, FOXJ2, RAB29, TMEM87B, CLIC1, TRIM6, SLC4A11, PVR,
EXT1, KRT80, NFKB1, PROSER3, PADI1, HCFC1, PLIN3, IPO8, MAFG, SDC4, OAS3, PLEKHN1, S100A10, SEC24D, HNF4G, RAB3B, USP14, TNFRSF11A, RNPEP, TGFBRAP1, GSPT1, MTF1, NFKB2, REXO1, EIF4G1,
SH3BP4, DOP1B, UGGT1, IL17RA, PCYT1A, TRIM5, AGRN, USB1, TMOD3, GNG12, THSD4, REXO2, HCG4P3, MYOF, SGPL1, PARP4, PHLDB1, TAP2, MYL12A, SLC22A13, CALU, GPR39, TRIM56, PTPN11, TCF3,
SHKBP1, SEC23IP, PDGFB, ITGB1, ANXA4, SPEG, PPM1F, STK4, AXL, PPRC1, FRMD6, EIF5A, PDLIM1P4, PLK3, ERRFI1, BAG3, GCN1, BICC1, KRT18, FAM114A1, TPCN1, KIRREL1, ENPP1, CCN1, TAGLN2,
PXDC1, LRP1, PTPN12, MICB, RBP5, RHOA, CHRAC1, MEX3D, IRF1, ZSCAN22, AC093162.5, S100A11, ROR1, ACTR3, SH3RF2, HEXIM1, SH2D5, KCNJ5-AS1, VCL, ACTN4, B4GALT5, ENTREP3, MSN, MAP3K7CL, RAC1
